microRNA set: NONMMUG007512
Species: Mus musculus
Database: miEAA, NPInter mature

microRNAs (1):
mmu-miR-665-3p
